# PRDM14-21183938-MESCS-MOUSE

Organism: Mus musculus (genes given as human orthologs)
Source: Harmonizome dataset ChEA Transcription Factor Targets 2022
Set type: transcription factor
Association: target gene-transcription factor associations from low-throughput or high-throughput transcription factor functional studies
Measurement: association by data aggregation

Genes (1520):
AACS, AASDHPPT, ABCA4, ABCB8, ABCC12, ABCC4, ABCG1, ABHD11, ABHD2, ABHD5, ABLIM3, ABR, ABRA, ACP5, ACSS2, ACTB, ACVR1B, ADAM17, ADAM19, ADAMTS9, ADAMTSL4, ADAR, ADNP2, ADORA1, ADORA3,
ADPRH, AEBP2, AFF1, AGPAT3, AGTRAP, AHDC1, AIFM1, AJAP1, AK7, AKAP1, AKAP12, AKAP7, AKAP8, AKR1D1, ALDH18A1, ALDH1A2, ALDH2, ALDH3A2, ALPK3, ALPL, AMACR, AMH, AMOTL2, AMPH, ANAPC10,
ANAPC16, ANGPTL1, ANKMY2, ANKRD2, ANKRD35, ANKRD50, ANKRD6, ANKS4B, ANXA11, ANXA2, ANXA5, AOX1, AP3S2, AP4S1, APOD, APOH, APOLD1, AQP11, AQP2, ARHGAP21, ARHGAP23, ARHGAP26, ARHGAP32, ARHGAP33, ARHGAP36,
ARHGAP8, ARHGEF11, ARHGEF2, ARID1A, ARID1B, ARID3A, ARID5B, ARL15, ARL3, ARL4C, ARL6IP5, ARMC1, ARRB1, ARRDC1, ARRDC3, ARRDC5, ASAP2, ASB17, ASB4, ASNS, ASS1, ASXL1, ATF7IP2, ATG7, ATG9A,
ATL2, ATP11C, ATP1B1, ATP2B4, ATP6AP2, ATP6V0A1, ATP6V1C1, ATP8A2, AUTS2, AZF1, B3GNT7, B4GALNT3, B4GALT1, B4GALT5, BAMBI, BANP, BARHL1, BARX2, BBS1, BBS5, BBS9, BCAR3, BCAS1, BCAS2, BCAT2,
BCL3, BCL9L, BCOR, BDKRB2, BDNF, BEND3, BHLHA15, BHLHE40, BICC1, BLNK, BLOC1S3, BMP4, BMP7, BMS1, BNC2, BNIP1, BOC, BPNT1, BRD1, BRD2, BST1, BST2, BTD, BTG1, BTN2A2,
BTRC, BUB1B, C1QL4, C2CD2L, C2CD4B, CACNA1B, CACNA2D1, CACNG6, CALM1, CALM2, CAMK1D, CAMK2N1, CAND1, CAND2, CAPN3, CAPN7, CAPNS1, CAPZA1, CASQ1, CASQ2, CASZ1, CBFA2T2, CBFA2T3, CBX1, CBX3,
CBX7, CCDC138, CCDC141, CCDC160, CCDC28A, CCDC40, CCDC54, CCDC59, CCDC62, CCDC69, CCNC, CCND1, CCNE1, CCNJL, CCNYL1, CD109, CD2, CD47, CD9, CDC123, CDC14B, CDC20, CDC42EP3, CDC42EP4, CDC50B,
CDCA7, CDCA7L, CDH1, CDH10, CDK15, CDK17, CDK19, CDK5RAP2, CDK6, CDKN1B, CDKN2AIP, CDS1, CDS2, CDX4, CENPV, CEP55, CEP68, CEP78, CFDP1, CGA, CHAC2, CHD2, CHD6, CHD7, CHD9,
CHIC2, CHMP1B, CHMP2B, CHORDC1, CHRM4, CHST3, CHST7, CHST8, CIC, CIDEA, CISH, CKAP4, CLASP1, CLDN4, CLIC5, CLINT1, CLMN, CLNK, CLTB, CLVS2, CMAS, CNOT2, COL13A1, COL14A1, COL18A1,
COL8A1, COMMD3, COMMD7, COPS8, COX10, COX4I1, CPE, CPNE2, CPNE5, CPSF4L, CPSF6, CPZ, CRAT, CREB1, CREB3L3, CRIP1, CRMP1, CRP, CRTAC1, CRY2, CSGALNACT1, CSMD3, CSNK1E, CSPG5, CSRP1,
CSRP2, CTBP2, CTCFL, CTDSPL, CTLA4, CTNND1, CTSD, CUBN, CUL3, CXCR3, CXXC5, CYB5B, CYB5R1, CYLD, CYP26B1, CYTH1, DAB2IP, DACT1, DACT2, DAPK2, DAPP1, DBX1, DCAF12, DCBLD1, DCLK2,
DCTD, DCTN2, DCTN6, DCUN1D3, DDIT4, DDR1, DDX52, DENND2A, DEPDC1B, DET1, DGKG, DHRS7, DHX35, DHX37, DHX40, DHX58, DIP2C, DIRAS2, DKK3, DLEU7, DLG1, DLG3, DLGAP3, DLGAP4, DMRTA2,
DMTN, DNAJB1, DNAJC14, DNAJC18, DNAJC25, DNAJC6, DNASE1, DNMBP, DNMT3A, DNMT3B, DNMT3L, DOCK9, DOK5, DPEP3, DPYS, DRD3, DSP, DTX2, DUSP12, DUSP16, DUSP6, DXO, DYNLL1, DYRK3, DYSF,
E4F1, EARS2, EBF1, EBF4, EDN2, EEA1, EED, EEF1A2, EEF2K, EFR3A, EHMT2, EIF1, EIF2D, EIF3K, EIF4A3, EIF4E1B, EIF4E2, EIF4G3, ELF4, ELFN1, ELK1, ELK3, ELN, EML1, EN1,
ENC1, ENGASE, ENO2, EOMES, EPAS1, EPHA2, EPHA4, EPS8, ERAP1, ERCC4, ERGIC1, ERI3, ERICH1, ETAA1, ETNK1, ETV4, ETV5, EVX1, EXD1, EXOC6, EXT1, EYA2, EYA3, F13B, F2RL1,
FAAH, FABP3, FADD, FAM110A, FAM111A, FAM117A, FAM169A, FAM174B, FAM199X, FAM43A, FAM43B, FAM53A, FANCL, FANK1, FAT1, FBXL18, FBXO15, FBXO27, FBXO36, FBXO44, FCHSD2, FEM1B, FERMT2, FGD1, FGF21,
FGF6, FGFBP1, FGFR1, FGFR2, FGFR4, FGR, FIS1, FITM2, FLI1, FLOT1, FLRT3, FLYWCH2, FMR1NB, FN1, FNBP1, FNDC7, FNIP2, FOXA2, FOXD3, FOXH1, FOXI3, FOXK1, FOXN2, FOXN3, FOXO1,
FOXO3, FOXP1, FOXP4, FREM2, FRK, FRMD4B, FRMD5, FRMD8, FRMPD1, FRS3, FSCN1, FUBP3, FUNDC1, FXN, FXYD6, FZD7, FZD8, GAB1, GABPB1, GABRG3, GADD45A, GADL1, GALC, GALNT2, GALNT9,
GALNTL6, GALR1, GAN, GART, GATA1, GATA4, GDAP1L1, GDI2, GET4, GFI1B, GFOD1, GFPT2, GGNBP2, GGT6, GGTA1, GINS2, GJB4, GJD3, GLI2, GLIS3, GLOD5, GLRX3, GLRX5, GLUD1, GLUL,
GNA13, GNA14, GNAI2, GNAT3, GNB4, GNE, GNG7, GNPNAT1, GOLGA4, GOT2, GPBP1, GPC3, GPD2, GPR142, GPR158, GPR162, GPR37L1, GPR39, GPR4, GPR85, GPRC5A, GPRC5B, GPT2, GPX8, GRAMD1A,
GRB10, GRHL3, GRIK2, GRIK3, GRSF1, GRXCR2, GSC, GSR, GSTM1, GSX2, GTF2IRD1, GTF3A, GTSE1, GTSF1, GULP1, HAAO, HABP2, HARBI1, HAS3, HBP1, HCK, HCN4, HCRTR1, HDAC3, HDAC8,
HDGF, HDGFL1, HECW1, HELLS, HERC1, HERC4, HES1, HEXIM1, HGF, HHIPL1, HHLA1, HIC2, HK2, HKDC1, HLTF, HMGB3, HMGCR, HNRNPR, HOMEZ, HOOK3, HOXA1, HOXB1, HOXB13, HPS3, HRH2,
HS3ST3B1, HSCB, HSD17B13, HSD17B3, HSPA8, HSPB1, HSPB3, HSPB8, HSPG2, HUNK, HUS1, HUS1B, HYAL1, ID3, ID4, IDO1, IER2, IFITM1, IFNAR1, IFNAR2, IFT81, IGF2BP1, IGF2BP2, IGFBP2, IGFBP3,
IGSF21, IKZF4, IL34, IL6ST, ILDR1, INA, INCA1, INF2, INHBB, INO80C, INPP4A, INPP4B, INSC, INSIG2, INSL3, INSL6, INTS3, INTS7, INTU, IP6K2, IPO5, IPO8, IREB2, IRF8, IRGQ,
IRX2, IRX3, IRX5, ISG15, ISG20, ITFG2, ITGA5, ITGA6, ITPKB, ITPKC, ITSN1, JAK3, JAKMIP1, JARID2, JAZF1, JMJD1C, JUN, JUP, KANK4, KATNAL1, KCMF1, KCNC2, KCND2, KCNG4, KCNJ12,
KCNJ16, KCNJ2, KCNJ8, KCNK16, KCNS2, KCNS3, KCNT2, KDM3A, KDR, KHDRBS1, KIF11, KIF5B, KIF9, KIT, KLF10, KLF13, KLF2, KLF3, KLF4, KLF5, KLF6, KLF7, KLF9, KLHL15, KLHL21,
KLHL36, KLHL5, KLHL8, KLK10, KRAS, KRCC1, KRT14, KTN1, LACTB2, LAMA1, LAMC2, LAPTM5, LARP4, LARP4B, LAS1L, LATS2, LBR, LBX1, LCOR, LCP2, LCTL, LDHA, LDHD, LDLRAP1, LEF1,
LEKR1, LEMD1, LENEP, LGALS8, LGI1, LIF, LIFR, LIMCH1, LIMK1, LIN28A, LLGL2, LMCD1, LMO1, LMTK2, LMX1B, LOC105375355, LONRF2, LOXL4, LPP, LRFN1, LRGUK, LRIG1, LRP1B, LRPAP1, LRPPRC,
LRRC2, LRRC28, LRRC36, LRRC9, LRRIQ4, LRRN3, LTA4H, LUZP1, LY86, LY96, LYG1, LYPD6B, LYRM2, MACF1, MACROD1, MAD2L1, MAGEA10, MAGEB16, MAGI1, MAN2A1, MAP3K2, MAP3K7, MAP4K3, MAPK13, MAPK1IP1L,
MAPKAP1, MARK3, MARK4, MAST4, MATN2, MAX, MBIP, MBL2, MC1R, MCTP2, MDFI, MDFIC, MDGA1, MED12, MED12L, MED13L, MED14, MEGF11, MEIS2, MGAT5, MGAT5B, MGMT, MICAL1, MIDN, MKLN1,
MKRN1, MLANA, MLEC, MLF2, MLLT6, MMP20, MMP9, MOAP1, MORC1, MPHOSPH6, MPHOSPH9, MPND, MRAP, MRPL12, MRPL51, MRPL52, MRPS12, MRPS23, MRPS27, MRPS33, MSGN1, MSX2, MTA3, MTHFD1L, MTM1,
MTMR3, MTNR1A, MTOR, MTR, MUC1, MYADML2, MYB, MYC, MYCN, MYDGF, MYH10, MYH13, MYLIP, MYO10, MYO18A, MYO1E, MYOF, NACC2, NAGS, NARS2, NAV1, NAV2, NCALD, NCAPH, NCF2,
NCKAP5, NCOA2, NCOA3, NCOA7, NCOR1, NDN, NDRG2, NDRG4, NDUFA10, NDUFA8, NDUFV3, NEDD4L, NELL2, NETO2, NEU1, NEUROG3, NFAT5, NFATC3, NFATC4, NFE2, NFE2L2, NFE2L3, NFIB, NFKB1, NFKB2,
NFKBIB, NFU1, NFXL1, NGFR, NHSL1, NHSL2, NINJ2, NINL, NIPSNAP3B, NKIRAS2, NKX6-1, NKX6-2, NLE1, NLGN1, NMNAT2, NMU, NMUR1, NODAL, NOG, NOL9, NONO, NOS1, NOS1AP, NOTCH1, NOTCH3,
NOVA2, NPEPL1, NPEPPS, NPL, NPM1, NPPC, NPR1, NPS, NPTX2, NR4A1, NR5A2, NSD1, NSF, NSUN5, NSUN7, NT5C3A, NT5E, NT5M, NTN1, NTRK3, NUDCD3, NUDT3, NUDT4, NUP155, NXN,
NYX, OGDHL, OGT, OLFML2A, ONECUT3, OPA1, OPA3, OPLAH, OPN1MW, OPRD1, OSBPL11, OSR2, OTUD7B, OVOL1, OXGR1, P2RY1, P2RY6, PACRG, PAFAH1B1, PAFAH1B3, PAK4, PANK3, PAQR5, PARD3, PARP16,
PARVB, PARVG, PAWR, PAX1, PAX5, PAX6, PAX8, PCBD1, PCBP1, PCBP3, PCDH10, PCDH7, PCDHGA12, PCIF1, PCMT1, PCMTD1, PCYOX1L, PCYT1B, PDCD6IP, PDCD7, PDCL2, PDE8A, PDGFA, PDGFRA, PDGFRB,
PDK1, PDPN, PECAM1, PECR, PEG10, PELO, PEPD, PEX13, PGA5, PGLYRP1, PGPEP1, PHC3, PHF12, PHLDA1, PHOX2B, PIAS1, PIK3C2B, PIK3IP1, PIK3R5, PIM1, PIM3, PIP5K1C, PIR, PITPNC1, PITPNM2,
PJA1, PKP4, PLA2G4D, PLAUR, PLCD3, PLCG2, PLCXD1, PLEKHA5, PLEKHF2, PLEKHG2, PLIN4, PLRG1, PLS3, PLTP, PLXDC1, PMAIP1, PMFBP1, PML, PMP22, PMPCB, PMS1, PNRC2, PODXL, POFUT2, POLR1D,
POLR2J, POLR2M, POLR3G, PORCN, POU1F1, POU2F3, POU5F1, PPARD, PPHLN1, PPM1A, PPP1CC, PPP1R14A, PPP1R1A, PPP1R9A, PPP1R9B, PPP2R2A, PPP2R5D, PPP6C, PPRC1, PRDM1, PRDM14, PRDM16, PRDX6, PREP, PRICKLE1,
PRICKLE2, PRKAR2A, PRKRA, PRPF18, PRR5L, PRR7, PRRX1, PRTG, PRUNE2, PSD2, PSEN2, PSMA8, PSMD12, PSMD2, PSME4, PSMF1, PSORS1C2, PSTPIP1, PTCH1, PTEN, PTGR2, PTGS1, PTMS, PTOV1, PTP4A2,
PTP4A3, PTPDC1, PTPN13, PTPN14, PTPN3, PTPRF, PUM1, PURA, QRSL1, RAB12, RAB3C, RAB3GAP1, RAB3GAP2, RAB4A, RAB5A, RAB6B, RABGGTA, RABIF, RAC2, RAD54B, RAI14, RAMP2, RAN, RAPGEF1, RAPGEF4,
RARA, RARG, RARRES1, RASGRP2, RASSF1, RASSF5, RBBP7, RBBP8, RBM15, RBM25, RBM28, RBP7, RBPMS, RBPMS2, RCC2, RCHY1, RDH10, RDH14, REEP1, REEP3, REL, RFNG, RFXAP, RGMA, RHOA,
RHOF, RHOU, RHPN2, RIC8B, RIN1, RIN3, RIPK2, RLIM, RNASEH2A, RND2, RNF19A, RNF216, RNF220, RNF24, RNF4, RNF44, ROCK2, ROR2, RPA1, RPL14, RPL38, RPL39, RPL39L, RPLP0, RPN2,
RPS13, RPS14, RPS19, RPS21, RPS3A, RPS4X, RPS6KA1, RPS6KA5, RPTOR, RRAGC, RRAGD, RREB1, RRP1, RUFY4, RUNDC3A, RYBP, RYR1, S100A14, S1PR1, SACK1B, SALL1, SALL4, SASH1, SASH3, SBK1,
SBSN, SCAMP5, SCEL, SCGB1C1, SCMH1, SDC4, SDCBP2, SDK1, SEC14L1, SEMA3D, SEMA4B, SEMA4D, SEMA4F, SEMA5B, SERP2, SERTAD1, SERTAD2, SESN3, SETDB1, SEZ6, SFI1, SFRP2, SGCA, SGK1, SGMS1,
SH3BP4, SH3PXD2A, SHANK3, SHB, SHC1, SHF, SHQ1, SHROOM3, SIGLEC1, SIK1, SIK3, SIPA1L2, SIRAL2, SIRPA, SIRT5, SIX2, SIX3, SKAP2, SLAIN2, SLC10A7, SLC12A7, SLC16A7, SLC16A9, SLC1A4, SLC1A5,
SLC20A2, SLC22A12, SLC23A2, SLC25A1, SLC25A14, SLC25A17, SLC25A36, SLC25A5, SLC26A11, SLC26A5, SLC26A9, SLC28A3, SLC2A3, SLC30A1, SLC30A2, SLC35E4, SLC35F2, SLC35F3, SLC37A1, SLC38A2, SLC44A1, SLC4A3, SLC5A1, SLC6A6, SLC7A5,
SLC7A7, SLC9A5, SLC9A9, SLCO2A1, SLTM, SMAD6, SMAD7, SMAGP, SMARCAD1, SMARCC2, SMARCD1, SMPD3, SMS, SMYD3, SNAI1, SNTB2, SNX10, SNX14, SNX16, SNX24, SOCS2, SOCS3, SOD2, SORBS1, SOST,
SOX1, SOX11, SOX13, SOX2, SOX4, SOX9, SPARC, SPARCL1, SPESP1, SPG7, SPIN1, SPINT1, SPIRE2, SPOCK1, SPP1, SPRED1, SPRED2, SPRED3, SPRY2, SPRY4, SRC, SREBF2, SRGN, SRL, SRP9,
SRRM3, SSH1, SSR2, ST13, ST3GAL4, ST6GALNAC6, ST8SIA2, STAG2, STARD13, STARD8, STAT6, STK10, STK17B, STK25, STK32C, STK40, STMN1, STMN2, STON1, STON2, STRA6, STRN, STX11, STX2, SUFU,
SULF1, SULF2, SUMO1, SVEP1, SVIL, SYNGR1, SYT13, SYT2, SYT3, SYT5, TAC4, TACC2, TAF5L, TAF8, TAGLN2, TAPT1, TATDN2, TBC1D1, TBC1D13, TBC1D9, TBCA, TBX2, TBX3, TCEA3, TCF12,
TCF25, TCF7L1, TCF7L2, TCOF1, TCP11, TCTA, TDRD3, TDRD5, TEAD1, TEAD4, TERF2IP, TESC, TET2, TGIF1, THOC7, THUMPD3, TIFAB, TIMM22, TIMP1, TIMP3, TIPIN, TJAP1, TJP1, TJP2, TLE2,
TLE3, TLE4, TLR1, TLR5, TM6SF1, TM9SF4, TMBIM1, TMC5, TMCO6, TMED1, TMED10, TMEFF2, TMEM120B, TMEM131, TMEM132C, TMEM163, TMEM177, TMEM200A, TMEM208, TMEM212, TMEM220, TMEM39A, TMEM45B, TMEM64, TMEM79,
TMEM87B, TMOD2, TMPRSS5, TMSB10, TMSB4X, TNF, TNFAIP2, TNFRSF13C, TNFRSF21, TNIP1, TNIP3, TNK2, TNNI1, TNP1, TNS3, TOB1, TOE1, TOM1, TOMM20, TOP2B, TPD52, TPRA1, TRA2B, TRAF1, TRAK1,
TRAPPC3, TRERF1, TRH, TRIB2, TRIM2, TRIM24, TRIM25, TRIM44, TRIM6, TRIM62, TRIP4, TRMT1, TRPC4AP, TSC22D1, TSHZ2, TSPAN14, TSPAN33, TSPO2, TTBK1, TTC29, TTLL11, TTLL3, TTYH1, TUBA1C, TUBB2B,
TUBB3, TULP1, TULP2, TULP3, TXN2, TXNRD1, UBA1, UBE2D2, UBE2G2, UBE2O, UBE2Q1, UBE4B, UBL3, UBXN10, UBXN11, UBXN7, UCK2, UCP3, UGCG, UHRF1, UNC5B, UNC5CL, UPP1, UQCRB, USO1,
USP1, USP2, USP26, USP28, USP5, USP9X, UST, UTF1, UTRN, VAC14, VANGL1, VCAN, VDAC1, VEGFA, VILL, VPS37D, VPS41, VSIG10, VSTM2L, VTI1A, VWF, WAC, WASF2, WDFY3, WDR7,
WHRN, WIF1, WNT5B, WNT8A, WNT9A, WSCD1, WWC1, WWC2, XBP1, XKR5, XPNPEP1, XRCC4, XRN2, YARS2, YBX1, YPEL2, YTHDF2, YWHAQ, YWHAZ, ZBTB1, ZBTB12, ZBTB43, ZBTB45, ZBTB7B, ZBTB7C,
ZBTB8B, ZC3H10, ZC3H12A, ZCCHC10, ZCCHC13, ZDBF2, ZDHHC18, ZFAND5, ZFC3H1, ZFHX3, ZFP36L1, ZFP64, ZIC3, ZMAT4, ZMIZ1, ZMYM3, ZNRF4, ZP3, ZSCAN2, ZXDC

Study: PMID:21183938
